# atrial septum primum morphogenesis

Organism: Canis lupus familiaris
Source: Gene Ontology annotations
Aspect: biological process
Evidence codes: IEA electronic annotation

The process in which anatomical structure of an atrial septum primum is generated and organized.

Genes annotated directly: involved in, IEA (4):
GATA4 ACVR1 SOX4 TGFB2

Identifier: GO:0003289
Parent terms: is a atrial septum morphogenesis; part of septum primum development
